Disease: immunodeficiency 91
Species: Drosophila melanogaster
Database: Alliance of Genome Resources disease annotations
Description: A primary immunodeficiency disease that is characterized by both immunodeficiency and recurrent infections, often to viruses or mycobacteria, as well as by hyperinflammation with systemic involvement and that has material basis in homozygous or compound heterozygous mutation in the ZNFX1 gene on chromosome 20q13.
Identifier: DOID:0061061
Synonyms: IMD91; immunodeficiency 91 and hyperinflammation
Parent terms: is a autosomal recessive disease; is a primary immunodeficiency disease
Evidence codes: IEA electronic annotation

Associated genes (1):
- CG6204 (uncharacterized protein): implicated via orthology, IEA based on ZNFX1 (Hsa)
